Organism: Rattus norvegicus
Source: Gene Ontology annotations
Aspect: cellular component
Evidence codes: IEA electronic annotation; ISO sequence orthology

Genes annotated directly (2):
- Smg5: part of, IEA; ISO
- Smg7: part of, ISO

GO term: nonsense-mediated decay complex
A highly conserved protein complex that recognises and elicits the rapid degradation of mRNAs in which an amino-acid codon has changed to a nonsense codon; occurs when the 3' end is not protected by a 3'-poly(A) tail; degradation proceeds in the 3' to 5' direction.
Identifier: GO:0170010
Synonyms: Upf complex
Parent terms: is a catalytic complex
